# ZNF136 (zinc finger protein 136)

Organism: Homo sapiens
Source: TFLink, small- and large-scale evidence

Targets (7):
- FBXO21 (F-box protein 21)
- IGHMBP2 (immunoglobulin mu DNA binding protein 2)
- MT-ND1 (mitochondrially encoded NADH dehydrogenase 1)
- MTRFR (mitochondrial translation release factor in rescue)
- RCCD1 (RCC1 domain containing 1)
- WDR72 (WD repeat domain 72)
- ZNF615 (zinc finger protein 615)
